microRNA set: NECAB3
Species: Homo sapiens
Database: miEAA, miRTarBase mature

microRNAs (69):
- hsa-miR-125a-3p
- hsa-miR-1294
- hsa-miR-1827
- hsa-miR-1910-3p
- hsa-miR-194-3p
- hsa-miR-214-5p
- hsa-miR-2278
- hsa-miR-24-3p
- hsa-miR-298
- hsa-miR-3175
- hsa-miR-3179
- hsa-miR-3202
- hsa-miR-3612
- hsa-miR-3665
- hsa-miR-3915
- hsa-miR-3928-3p
- hsa-miR-3934-5p
- hsa-miR-4252
- hsa-miR-4284
- hsa-miR-4316
- hsa-miR-4476
- hsa-miR-455-3p
- hsa-miR-4687-5p
- hsa-miR-4695-5p
- hsa-miR-4699-3p
- hsa-miR-4755-3p
- hsa-miR-495-5p
- hsa-miR-5004-5p
- hsa-miR-5006-5p
- hsa-miR-5008-5p
- hsa-miR-500b-3p
- hsa-miR-513a-5p
- hsa-miR-5193
- hsa-miR-552-3p
- hsa-miR-5693
- hsa-miR-5694
- hsa-miR-5702
- hsa-miR-583
- hsa-miR-6089
- hsa-miR-6499-3p
- hsa-miR-6499-5p
- hsa-miR-650
- hsa-miR-6501-3p
- hsa-miR-6511a-5p
- hsa-miR-6514-3p
- hsa-miR-6515-3p
- hsa-miR-6516-5p
- hsa-miR-657
- hsa-miR-665
- hsa-miR-6731-5p
- hsa-miR-6781-5p
- hsa-miR-6784-3p
- hsa-miR-6791-3p
- hsa-miR-6811-3p
- hsa-miR-6829-3p
- hsa-miR-6840-3p
- hsa-miR-6847-3p
- hsa-miR-6849-3p
- hsa-miR-6862-3p
- hsa-miR-6876-5p
- hsa-miR-6877-5p
- hsa-miR-6881-3p
- hsa-miR-6892-3p
- hsa-miR-7151-3p
- hsa-miR-764
- hsa-miR-7977
- hsa-miR-8085
- hsa-miR-877-3p
- hsa-miR-937-5p
